# AtuR iModulon

Organism: Pseudomonas aeruginosa PAO1
Source: iModulonDB, dataset precise411
Method: independent component analysis of an RNA expression compendium
Expression variance explained: 0.19%

Member genes:
- PA0364: oxidoreductase [Amino acid transport and metabolism]
- PA0365: hypothetical protein [Function unknown]
- PA0366: coniferyl aldehyde dehydrogenase [Energy production and conversion]
- laoR (PA0367): transcriptional regulator [Transcription]
- PA0534: hypothetical protein [Amino acid transport and metabolism]
- PA1535: acyl-CoA dehydrogenase [Lipid transport and metabolism]
- atuA (PA2886): hypothetical protein [Amino acid transport and metabolism]
- atuB (PA2887): citronellol catabolism dehydrogenase [Lipid transport and metabolism]
- atuC (PA2888): geranyl-CoA carboxylase subunit beta [Lipid transport and metabolism]
- atuD (PA2889): citronellyl-CoA dehydrogenase [Lipid transport and metabolism]
- atuE (PA2890): isohexenylglutaconyl-CoA hydratase [Lipid transport and metabolism]
- atuF (PA2891): geranyl-CoA carboxylase subunit alpha [Lipid transport and metabolism]
- atuG (PA2892): short-chain dehydrogenase [Lipid transport and metabolism]
- PA4364: hypothetical protein [Function unknown]
- PA4365: transporter [Function unknown]
- PA4435: acyl-CoA dehydrogenase [Lipid transport and metabolism]
- esrC (PA4596): transcriptional regulator [Transcription]
- lldD (PA4771): L-lactate dehydrogenase [Energy production and conversion]
- PA4772: ferredoxin [Energy production and conversion]
- desB (PA4888): acyl-CoA desaturase [Lipid transport and metabolism]
- PA4889: oxidoreductase [Energy production and conversion]

Regulator: AtuR or LaoR
Function: Geraniol degradation
Category: Carbon Source Utilization
Overlap with the known regulon: precision 48%, recall 100%
